microRNA set: chr6 81895590 81896676
Species: Mus musculus
Database: miEAA, miRBase Cluster precursor

microRNAs (2):
mmu-mir-7232 mmu-mir-468
